Apiospora sacchari: curated Gene Ontology annotations
Source: UniProt-GOA
Evidence codes: ISS sequence or structural similarity

(2E,6E)-farnesyl diphosphate synthase activity (molecular function, GO:0004337)
- dpasD (Geranylgeranyl pyrophosphate synthase dpasD): enables, ISS

dimethylallyltranstransferase activity (molecular function, GO:0004161)
- dpasD: enables, ISS

geranylgeranyl diphosphate synthase activity (molecular function, GO:0004311)
- dpasD: enables, ISS
